Disease: fungal infectious disease
Species: Caenorhabditis elegans
Database: Alliance of Genome Resources disease annotations
Description: A disease by infectious agent that results in infection, has material basis in Fungi, which pass the resistance barriers of the human or animal body.
Identifier: DOID:1564
Synonyms: Fungal Disease; fungal diseases; Fungal Infection; fungal infections; Fungus Disease; Fungus Diseases
Parent terms: is a Bacterial Infections and Mycoses
Child terms with annotated genes: cutaneous mycosis (55); systemic mycosis (94); osteomyelitis (1); cryptococcosis (1); Zygomycosis (2); Fungal Lung Diseases (52); Invasive Fungal Infections (48); Pneumocystis Infections (3)
Evidence codes: IEA electronic annotation

Associated genes (39):
- cyp-23A1 (CYtochrome P450 family): implicated via orthology, IEA based on CYP2C19 (Hsa)
- cyp-33A1 (CYtochrome P450 family): implicated via orthology, IEA based on CYP2C19 (Hsa)
- cyp-33B1 (CYtochrome P450 family): implicated via orthology, IEA based on CYP2C19 (Hsa)
- cyp-33C1 (CYtochrome P450 family): implicated via orthology, IEA based on CYP2C19 (Hsa)
- cyp-33C11 (CYtochrome P450 family): implicated via orthology, IEA based on CYP2C19 (Hsa)
- cyp-33C12 (CYtochrome P450 family): implicated via orthology, IEA based on CYP2C19 (Hsa)
- cyp-33C2 (CYtochrome P450 family): implicated via orthology, IEA based on CYP2C19 (Hsa)
- cyp-33C3 (CYtochrome P450 family): implicated via orthology, IEA based on CYP2C19 (Hsa)
- cyp-33C4 (CYtochrome P450 family): implicated via orthology, IEA based on CYP2C19 (Hsa)
- cyp-33C5 (CYtochrome P450 family): implicated via orthology, IEA based on CYP2C19 (Hsa)
- cyp-33C6 (CYtochrome P450 family): implicated via orthology, IEA based on CYP2C19 (Hsa)
- cyp-33C7 (CYtochrome P450 family): implicated via orthology, IEA based on CYP2C19 (Hsa)
- cyp-33C8 (CYtochrome P450 family): implicated via orthology, IEA based on CYP2C19 (Hsa)
- cyp-33C9 (CYtochrome P450 family): implicated via orthology, IEA based on CYP2C19 (Hsa)
- cyp-33D1 (CYtochrome P450 family): implicated via orthology, IEA based on CYP2C19 (Hsa)
- cyp-33D3 (CYtochrome P450 family): implicated via orthology, IEA based on CYP2C19 (Hsa)
- cyp-33E1 (CYtochrome P450 family): implicated via orthology, IEA based on CYP2C19 (Hsa)
- cyp-33E2 (CYtochrome P450 family): implicated via orthology, IEA based on CYP2C19 (Hsa)
- cyp-34A1 (CYtochrome P450 family): implicated via orthology, IEA based on CYP2C19 (Hsa)
- cyp-34A10 (CYtochrome P450 family): implicated via orthology, IEA based on CYP2C19 (Hsa)
- cyp-34A2 (CYtochrome P450 family): implicated via orthology, IEA based on CYP2C19 (Hsa)
- cyp-34A5 (CYtochrome P450 family): implicated via orthology, IEA based on CYP2C19 (Hsa)
- cyp-34A6 (CYtochrome P450 family): implicated via orthology, IEA based on CYP2C19 (Hsa)
- cyp-34A7 (CYtochrome P450 family): implicated via orthology, IEA based on CYP2C19 (Hsa)
- cyp-34A8 (CYtochrome P450 family): implicated via orthology, IEA based on CYP2C19 (Hsa)
- cyp-34A9 (CYtochrome P450 family): implicated via orthology, IEA based on CYP2C19 (Hsa)
- cyp-35A1 (CYtochrome P450 family): implicated via orthology, IEA based on CYP2C19 (Hsa)
- cyp-35A2 (CYtochrome P450 family): implicated via orthology, IEA based on CYP2C19 (Hsa)
- cyp-35A3 (CYtochrome P450 family): implicated via orthology, IEA based on CYP2C19 (Hsa)
- cyp-35A4 (CYtochrome P450 family): implicated via orthology, IEA based on CYP2C19 (Hsa)
- cyp-35A5 (CYtochrome P450 family): implicated via orthology, IEA based on CYP2C19 (Hsa)
- cyp-35B1 (CYtochrome P450 family): implicated via orthology, IEA based on CYP2C19 (Hsa)
- cyp-35B2 (CYtochrome P450 family): implicated via orthology, IEA based on CYP2C19 (Hsa)
- cyp-35B3 (CYtochrome P450 family): implicated via orthology, IEA based on CYP2C19 (Hsa)
- cyp-35C1 (CYtochrome P450 family): implicated via orthology, IEA based on CYP2C19 (Hsa)
- cyp-35D1 (putative cytochrome P450 cyp-35D1): implicated via orthology, IEA based on CYP2C19 (Hsa)
- cyp-36A1 (putative cytochrome P450 CYP36A1): implicated via orthology, IEA based on CYP2C19 (Hsa)
- dach-1 (CYtochrome P450 family): implicated via orthology, IEA based on CYP2C19 (Hsa)
- tol-1 (TIR domain-containing protein): marker via orthology, IEA based on Tlr4 (Rno)

Further genes annotated to more specific terms (57):
- fut-3 (Alpha-(1,3)-fucosyltransferase fut-3)
- F01G10.10 (BPI2 domain-containing protein)
- skr-1 (Skp1-related protein)
- trmt-6 (tRNA (adenine(58)-N(1))-methyltransferase non-catalytic subunit TRM6)
- F25D1.3 (Interleukin-17)
- tceb-3 (Transcription elongation factor B polypeptide 3)
- skr-2 (Skp1-related protein)
- F33H2.3 (Acidic leucine-rich nuclear phosphoprotein 32-related protein 1)
- arx-7 (Actin-related protein 2/3 complex subunit 5)
- ftn-1 (Ferritin)
- ilcr-1 (Interleukin cytokine receptor-related protein 1)
- T19H12.2 (Acidic leucine-rich nuclear phosphoprotein 32-related protein 2)
- ife-3 (Eukaryotic translation initiation factor 4E-3)
- C46H11.3 (putative actin-related protein 2/3 complex subunit 5)
- skr-4 (Skp1-related protein)
- ife-1 (Eukaryotic translation initiation factor 4E-1;eIF-4F 25 kDa subunit)
- smap-1 (Arf-GAP domain-containing protein)
- C06E8.5 (Lipid-binding serum glycoprotein C-terminal domain-containing protein)
- fut-4 (Fucosyltransferase)
- fut-5 (Alpha-(1,3)-fucosyltransferase fut-5)
- ragc-1 (Ras-related GTP-binding protein C)
- glb-14 (Globin domain-containing protein)
- let-756 (Protein let-756)
- npp-23 (WD_REPEATS_REGION domain-containing protein)
- T19C3.5 (LBP/BPI/CETP family protein)
- sta-1 (Signal transducer and activator of transcription 1)
- skr-6 (Skp1_POZ domain-containing protein)
- arf-6 (ADP-ribosylation factor 6)
- adah-1 (adenosine deaminase)
- ilcr-2 (Interleukin cytokine receptor-related protein 2)
- ZC513.2 (Lipid-binding serum glycoprotein C-terminal domain-containing protein)
- ife-2 (Eukaryotic translation initiation factor 4E-2)
- cct-2 (T-complex protein 1 subunit beta)
- rme-4 (UDENN domain-containing protein)
- cnp-2 (Calcineurin-interacting protein 2)
- npp-20 (Protein SEC13 homolog)
- skr-3 (Skp1-related protein)
- C06G1.1 (Lipid-binding serum glycoprotein C-terminal domain-containing protein)
- swsn-3 (HMG box domain-containing protein)
- lpin-1 (LNS2/PITP domain-containing protein)
- Y46B2A.3 (Fibrinogen C-terminal domain-containing protein)
- jnk-1 (Stress-activated protein kinase jnk-1)
- ftn-2 (Ferritin)
- skr-5 (Skp1-related protein)
- ife-5 (Eukaryotic translation initiation factor 4E-5)
- pha-2 (Homeobox protein HEX homolog pha-2)
- odc-1 (Ornithine decarboxylase)
- dkf-1 (Serine/threonine-protein kinase dkf-1)
- fut-6 (Alpha-(1,3)-fucosyltransferase fut-6)
- dkf-2 (Serine/threonine-protein kinase dkf-2)
- C05C9.1 (BPI2 domain-containing protein)
- ubxn-4 (UBX domain-containing protein 4)
- glb-34 (Globin domain-containing protein)
- cht-1 (putative endochitinase)
- W02D3.12 (Succinate dehydrogenase assembly factor 4, mitochondrial)
- C55C3.1 (BPI2 domain-containing protein)
- clec-196 (C-type lectin domain-containing protein)
